# establishment of glial blood-brain barrier (GO:0060857)

Organism: Mus musculus
Source: miEAA, GO Annotations indirect mature

microRNAs (17):
- mmu-miR-466d-5p
- mmu-miR-340-5p
- mmu-miR-136-5p
- mmu-miR-31-5p
- mmu-let-7b-5p
- mmu-miR-669m-5p
- mmu-miR-466m-5p
- mmu-miR-17-5p
- mmu-miR-210-3p
- mmu-miR-466k
- mmu-miR-466n-5p
- mmu-miR-466f
- mmu-miR-466h-5p
- mmu-miR-3065-5p
- mmu-miR-466i-5p
- mmu-miR-466j
- mmu-miR-466l-5p
